TG(22:0/20:3(5Z,8Z,11Z)/20:2n6)
Homo sapiens, Harmonizome dataset HMDB Metabolites of Enzymes

Link: http://www.hmdb.ca/metabolites/HMDB46568
Set type: metabolite
Association: protein-metabolite associations by manual literature curation
Measurement: association by literature curation

Genes (34):
- MOGAT2 (monoacylglycerol O-acyltransferase 2)
- DGAT1 (diacylglycerol O-acyltransferase 1)
- PLB1 (phospholipase B1)
- LIPC (lipase C, hepatic type)
- APOE (apolipoprotein E)
- CPT1B (carnitine palmitoyltransferase 1B)
- CES1 (carboxylesterase 1)
- MOGAT3 (monoacylglycerol O-acyltransferase 3)
- CPT1A (carnitine palmitoyltransferase 1A)
- APOB (apolipoprotein B)
- P4HB (prolyl 4-hydroxylase subunit beta)
- LIPA (lipase A, lysosomal acid type)
- DGAT2 (diacylglycerol O-acyltransferase 2)
- APOA1 (apolipoprotein A1)
- APOC3 (apolipoprotein C3)
- PNPLA4 (patatin like domain 4, phospholipase and triacylglycerol lipase)
- CPT2 (carnitine palmitoyltransferase 2)
- APOA4 (apolipoprotein A4)
- MTTP (microsomal triglyceride transfer protein)
- LIPE (lipase E, hormone sensitive type)
- LPL (lipoprotein lipase)
- SLC27A1 (solute carrier family 27 member 1)
- CD36 (CD36 molecule (CD36 blood group))
- MOGAT1 (monoacylglycerol O-acyltransferase 1)
- APOA5 (apolipoprotein A5)
- CETP (cholesteryl ester transfer protein)
- LIPG (lipase G, endothelial type)
- CEL (carboxyl ester lipase)
- MGLL (monoglyceride lipase)
- PNLIPRP1 (pancreatic lipase related protein 1)
- PNPLA3 (patatin like domain 3, 1-acylglycerol-3-phosphate O-acyltransferase)
- PNLIPRP2 (pancreatic lipase related protein 2 (gene/pseudogene))
- LIPF (lipase F, gastric type)
- PNLIP (pancreatic lipase)
